DOCK1 (Homo sapiens): relations recorded in curated interaction databases

DOCK1 interacts with ABL1 (DIP) [PMID 17515907]; AKT1 (HPRD) [PMID 15247908]; ANKFY1 (BioGRID) [PMID 34079125]; ANKRD28 (IntAct) [PMID 19118547]; ANKRD54 (IntAct/BioGRID) [PMID 32203420, 35271311]; ARL4A (BioGRID) [PMID 21930703]; ATG9A (BioGRID) [PMID 34369648]; BCAR1 (BioGRID/HPRD) [PMID 11146654, 12615911]; BTRC (IntAct/BioGRID) [PMID 25900982, 32203420]; CEBPE (IntAct) [PMID 19118547]; CHN1 (BioGRID) [PMID 32203420]; CRK (IntAct/DIP/BioGRID/HPRD) [PMID 8657152, 8662907, 10559471, 11146654, 11369773, 12615911 and 7 more]; CRKL (IntAct/BioGRID) [PMID 26496610, 33961781]; CUL1 (IntAct/BioGRID) [PMID 21145461]; CYTH2 (BioGRID) [PMID 20016009]; DIAPH2 (BioGRID) [PMID 35831314]; DOCK5 (IntAct/BioGRID) [PMID 32203420, 33961781]; DOCK9 (IntAct/BioGRID) [PMID 32203420]; ELMO1 (BIND/IntAct/DIP/BioGRID/HPRD) [PMID 11595183, 12134158, 15247908, 15723800, 16495483, 17960134 and 9 more]; ELMO2 (IntAct/BioGRID/HPRD) [PMID 11703939, 17960134, 32203420]; ELMO3 (IntAct/BioGRID) [PMID 28514442, 33961781]; ESR2 (BioGRID) [PMID 29509190]; FBXW11 (BioGRID) [PMID 25332235, 25515538]; FYN (IntAct) [PMID 17474147]; GRB2 (IntAct/BioGRID) [PMID 8657152, 12615911, 17474147, 20936779, 21706016, 28514442 and 2 more].
DOCK1 interacts with GRIN1 (BioGRID) [PMID 33961781]; GYPA (BioGRID) [PMID 33961781]; HNF1A (BIND) [PMID 14988562]; HNRNPL (BioGRID) [PMID 28611215]; INPP5K (BioGRID) [PMID 33961781]; IPCEF1 (BioGRID) [PMID 20016009]; ITGB5 (HPRD) [PMID 11146654]; JMJD6 (BIND) [PMID 14645848]; KRAS (BioGRID) [PMID 34079125]; LLGL2 (BioGRID) [PMID 33961781]; LRRC31 (BioGRID) [PMID 33005030]; MAP1LC3B (IntAct/BioGRID) [PMID 20562859]; MEPCE (BioGRID) [PMID 17643375]; MRPL19 (BIND) [PMID 12134158]; NCK1 (IntAct) [PMID 17474147]; NCK2 (IntAct/BioGRID/HPRD) [PMID 11240126]; NTRK1 (BioGRID) [PMID 25921289]; NUAK1 (BioGRID) [PMID 33961781]; PFN1 (BioGRID) [PMID 33596420, 34079125]; PRKACA (BioGRID) [PMID 25468898]; PTK2 (BioGRID) [PMID 12615911]; RAC1 (BIND/IntAct/BioGRID/HPRD) [PMID 9808620, 12134158, 15247908, 15723800, 25468898, 26344197 and 1 more]; RAC2 (IntAct/BioGRID) [PMID 28514442, 33961781]; RAPGEF1 (DIP) [PMID 17515907]; RHOB (BioGRID) [PMID 34079125].
DOCK1 interacts with RHOG (IntAct/BioGRID/HPRD) [PMID 12879077, 31871319]; SDC2 (BioGRID) [PMID 33961781]; SMAD4 (BioGRID) [PMID 31932471]; SNW1 (IntAct/BioGRID) [PMID 20467437]; SPDL1 (BioGRID) [PMID 30258100]; SPSB4 (BioGRID) [PMID 33961781]; SRC (IntAct/BioGRID) [PMID 12615911, 17474147]; STK16 (BioGRID) [PMID 33961781]; SURF4 (IntAct/BioGRID) [PMID 32203420]; TAMALIN (BioGRID) [PMID 20016009, 23441967]; TRIM67 (BioGRID) [PMID 36215168]; VIRMA (BioGRID) [PMID 29507755]; VSIG4 (BioGRID) [PMID 33961781]; WASF2 (HPRD) [PMID 11773052]; ZRANB1 (BioGRID) [PMID 35944360].
DOCK1 is in a complex with BCAR1 (CORUM) [PMID 11146654]; CRK (CORUM) [PMID 11114738, 11146654, 16025104]; ELMO1 (CORUM) [PMID 12134158, 16025104]; RAC1 (CORUM) [PMID 11114738, 12134158].